regulation of Arp2/3 complex-mediated actin nucleation
Homo sapiens, Gene Ontology annotations

Any process that modulates the frequency, rate or extent of actin nucleation mediated by the Arp2/3 complex and interacting proteins.

Identifier: GO:0034315
Parent terms: is a regulation of actin nucleation
Regulates: regulates Arp2/3 complex-mediated actin nucleation
Child terms with annotated genes: negative regulation of Arp2/3 complex-mediated actin nucleation (7); positive regulation of Arp2/3 complex-mediated actin nucleation (8)
Aspect: biological process
Evidence codes: IBA biological aspect of ancestor; IC inferred by curator; IEA electronic annotation; ISS sequence or structural similarity; NAS non-traceable author statement

Genes annotated directly (13):
- AP1AR (adaptor related protein complex 1 associated regulatory protein): involved in, IEA
- WASH3P (WASP family homolog 3, pseudogene): involved in, NAS PMID:19922875
- ARF1 (ARF GTPase 1): involved in, ISS
- CORO1B (coronin 1B): involved in, IC (occurs in vascular associated smooth muscle cell; happens during lamellipodium morphogenesis; happens during smooth muscle cell chemotaxis) PMID:22619279
- WASH4P (WASP family homolog 4, pseudogene): involved in, NAS PMID:19922875
- WASHC1 (WASH complex subunit 1): involved in, NAS PMID:19922875
- WASHC2A (WASH complex subunit 2A): involved in, NAS PMID:19922875
- WASHC4 (WASH complex subunit 4): involved in, NAS PMID:19922875
- WASH2P (WASP family homolog 2, pseudogene): involved in, NAS PMID:19922875
- WASHC5 (WASH complex subunit 5): involved in, NAS PMID:19922875
- WASHC2C (WASH complex subunit 2C): involved in, NAS PMID:19922875
- WASHC3 (WASH complex subunit 3): involved in, NAS PMID:19922875
- WASH6P (WASP family homolog 6, pseudogene): involved in, NAS PMID:19922875

Genes annotated directly: involved in, IBA (8):
ARFIP1, ARFIP2, BRK1, CARMIL1, CARMIL2, CARMIL3, PICK1, RNH1

Complexes and other annotated entities (10):
- WASH complex, variant WASH2P/WASHC2A: involved in, NAS PMID:19922875
- WASH complex, variant WASH2P/WASHC2C: involved in, NAS PMID:19922875
- WASH complex, variant WASH3P/WASHC2A: involved in, NAS PMID:19922875
- WASH complex, variant WASH3P/WASHC2C: involved in, NAS PMID:19922875
- WASH complex, variant WASH4P/WASHC2A: involved in, NAS PMID:19922875
- WASH complex, variant WASH4P/WASHC2C: involved in, NAS PMID:19922875
- WASH complex, variant WASH6P/WASHC2A: involved in, NAS PMID:19922875
- WASH complex, variant WASH6P/WASHC2C: involved in, NAS PMID:19922875
- WASH complex, variant WASHC1/WASHC2A: involved in, NAS PMID:19922875
- WASH complex, variant WASHC1/WASHC2C: involved in, NAS PMID:19922875

Further genes annotated to more specific terms (12):
CYFIP1, NCKAP1, DNAI3, WASF2, GMFG, WASF1, ABI2, WASF3, HIP1R, GMFB, CTNNA2, FCHSD2
